Organism: Candidozyma auris
Source: Gene Ontology annotations
Aspect: biological process
Evidence codes: IEA electronic annotation

Genes annotated directly: acts upstream of or within, IEA (19):
B9J08_001018 B9J08_001296 B9J08_001821 B9J08_002264 B9J08_002420 B9J08_003625 B9J08_005527 CJI97_000367 CJI97_000788 CJI97_001038 CJI97_001309 CJI97_001807 CJI97_001964 CJI97_002081 CJI97_002420 CJI97_002482 CJI97_003698 CJI97_003811 CJI97_005608

Further genes annotated to more specific terms (4):
CJI97_001182, CJI97_000624, B9J08_001422, B9J08_002798

GO term: fatty acid biosynthetic process
The chemical reactions and pathways resulting in the formation of a fatty acid, any of the aliphatic monocarboxylic acids that can be liberated by hydrolysis from naturally occurring fats and oils. Fatty acids are predominantly straight-chain acids of 4 to 24 carbon atoms, which may be saturated or unsaturated; branched fatty acids and hydroxy fatty acids also occur, and very long chain acids of over 30 carbons are found in waxes.
Identifier: GO:0006633
Synonyms: fatty acid anabolism; fatty acid biosynthesis; fatty acid formation; fatty acid synthesis
Parent terms: is a fatty acid metabolic process; is a lipid biosynthetic process; is a monocarboxylic acid biosynthetic process
Child terms with annotated genes: unsaturated fatty acid biosynthetic process (1); lipoate biosynthetic process (3); long-chain fatty acid biosynthetic process (1)
